Organism: Homo sapiens
Source: GenCC gene-disease validity submissions

Genes (1):
- TSPYL1 (TSPY like 1): moderate (autosomal recessive, Ambry Genetics); strong (autosomal recessive, Labcorp Genetics (formerly Invitae)) PMID:15273283 PMID:32885560; supportive (autosomal recessive, Orphanet) PMID:15273283; strong (autosomal recessive, PanelApp Australia) PMID:15273283 PMID:16418600

Disease: sudden infant death-dysgenesis of the testes syndrome
Identifier: MONDO:0012124
